Relations of Homo sapiens VASP in curated interaction databases, through Pathway Commons

VASP interacts with AAK1 (BioGRID) [PMID 34079125]; ABI1 (IntAct/BioGRID/HPRD) [PMID 16055720, 26186194, 28514442, 32296183, 34079125]; ABI2 (IntAct/BioGRID) [PMID 25416956, 29892012]; ABI3 (IntAct/BioGRID) [PMID 25416956, 32296183]; ACAT2 (BioGRID) [PMID 22939629]; ACTA1 (HPRD) [PMID 10882740]; ACTB (BioGRID) [PMID 34079125, 35271311]; ACTC1 (BioGRID) [PMID 30890647]; ACTG1 (IntAct/BioGRID/HPRD) [PMID 12372613, 25241761, 35271311]; ACTN1 (BioGRID) [PMID 16376568]; ACTN4 (BioGRID) [PMID 34079125]; AEBP1 (IntAct/BioGRID) [PMID 35044719]; AFTPH (BioGRID) [PMID 34079125]; AKT1 (BioGRID) [PMID 35271311]; ALG13 (BioGRID) [PMID 34079125]; ALMS1 (BioGRID) [PMID 34079125]; AMOT (BioGRID) [PMID 22939629]; ANKHD1 (BioGRID) [PMID 34079125]; ANKRD28 (BioGRID) [PMID 34079125]; ANKRD52 (BioGRID) [PMID 34079125]; APBB1 (BioGRID/HPRD) [PMID 16055720, 34079125]; APBB1IP (BIND/IntAct/HPRD) [PMID 8836115, 15469846, 15642358]; ARFGEF3 (BioGRID) [PMID 34079125]; ARHGAP21 (BioGRID) [PMID 34079125]; ARHGAP35 (BioGRID) [PMID 34079125].
VASP interacts with ARHGAP5 (BioGRID) [PMID 34079125]; ARHGEF10 (BioGRID) [PMID 34079125]; ARHGEF12 (BioGRID) [PMID 34079125]; ARPC3 (IntAct/BioGRID) [PMID 27173435]; ATG16L1 (BioGRID) [PMID 30196744]; ATP6V1C1 (BioGRID) [PMID 22939629]; ATP6V1F (BioGRID) [PMID 22939629]; BAG2 (BioGRID) [PMID 33961781]; BAG3 (BioGRID) [PMID 34079125]; BAIAP2 (IntAct/BioGRID) [PMID 24076653, 34079125]; BAIAP2L1 (BioGRID) [PMID 34079125]; BCR (BioGRID) [PMID 34079125]; BMI1 (IntAct/BioGRID) [PMID 34316702]; BUB1B (BioGRID) [PMID 34079125]; C1orf198 (BioGRID) [PMID 34079125]; C6orf132 (BioGRID) [PMID 34079125]; CALM1 (IntAct) [PMID 15158464]; CAMSAP2 (BioGRID) [PMID 34079125]; CAPZB (BioGRID) [PMID 35271311]; CBL (BioGRID) [PMID 34079125]; CCBE1 (BioGRID) [PMID 33961781]; CCDC61 (IntAct) [PMID 31789463]; CCDC85C (BioGRID) [PMID 34079125]; CCP110 (BioGRID) [PMID 34079125]; CDC42 (IntAct/BioGRID) [PMID 24076653, 31478661].
VASP interacts with CDH1 (BioGRID) [PMID 25468996]; CDK5RAP1 (BioGRID) [PMID 33961781]; CDV3 (BioGRID) [PMID 34079125]; CEP152 (BioGRID) [PMID 34079125]; CEP170B (BioGRID) [PMID 34079125]; CEP192 (BioGRID) [PMID 34079125]; CEP250 (BioGRID) [PMID 23443559]; CEP350 (BioGRID) [PMID 34079125]; CEP43 (IntAct/BioGRID) [PMID 25416956, 28514442, 33961781]; CEP97 (BioGRID) [PMID 34079125]; CFTR (IntAct) [PMID 31324722]; CIMIP1 (BioGRID) [PMID 33961781]; COBLL1 (BioGRID) [PMID 34079125]; CPNE3 (BioGRID) [PMID 22939629]; CRTC1 (BioGRID) [PMID 34079125]; CTNNB1 (BioGRID) [PMID 27684187]; CTSD (BioGRID) [PMID 35271311]; CTTNBP2NL (BioGRID) [PMID 34079125]; CTU1 (IntAct/BioGRID) [PMID 26186194, 28514442, 33961781]; CTU2 (BioGRID) [PMID 33961781]; CUL4B (BioGRID) [PMID 22863883]; CXCR2 (IntAct) [PMID 21876773]; CYFIP1 (BioGRID) [PMID 34079125]; CYFIP2 (BioGRID/HPRD) [PMID 16055720, 26186194]; CYLD (BioGRID) [PMID 34079125].
VASP interacts with DBN1 (BioGRID) [PMID 34079125]; DCAF8L2 (IntAct/BioGRID) [PMID 30021884]; DDB1 (BioGRID) [PMID 22863883]; DDX1 (BioGRID) [PMID 22939629]; DIP2B (BioGRID) [PMID 34079125]; DLGAP4 (BioGRID) [PMID 33961781]; DMRTB1 (IntAct/BioGRID/HPRD) [PMID 16189514, 19060904]; DNMBP (BioGRID) [PMID 14506234, 34079125]; DSG2 (BioGRID) [PMID 34079125]; DVL2 (BioGRID) [PMID 34299191]; DYRK1A (BioGRID) [PMID 30773093]; EGFR (BioGRID) [PMID 35384245]; ENAH (IntAct/BioGRID/HPRD) [PMID 16055720, 21398369, 26186194, 26344197, 28514442, 33961781 and 3 more]; ENTR1 (BioGRID) [PMID 34079125]; EPS15 (BioGRID) [PMID 34079125]; ERMAP (HPRD) [PMID 15469845]; ESR2 (BioGRID) [PMID 29509190]; EVL (IntAct/BioGRID) [PMID 21398369, 26186194, 26344197, 28514442, 33961781, 34079125 and 1 more]; FAF2 (IntAct/BioGRID) [PMID 35044719]; FAM135A (BioGRID) [PMID 34079125]; FAT1 (BioGRID) [PMID 15148305]; FBLIM1 (BioGRID) [PMID 33961781]; FERMT2 (BioGRID) [PMID 34079125]; FHOD1 (BioGRID) [PMID 34079125]; FMN2 (BioGRID) [PMID 34079125].
VASP interacts with FN1 (IntAct/BioGRID) [PMID 19738201]; FOXK1 (BioGRID) [PMID 22863883]; FRS3 (IntAct/BioGRID) [PMID 25814554]; FYB1 (BioGRID/HPRD) [PMID 10747096]; G3BP1 (BioGRID) [PMID 26777405]; GPHN (BioGRID) [PMID 16376568, 34079125]; GRB2 (BioGRID) [PMID 19380743]; GSN (HPRD) [PMID 11093254]; GTPBP1 (IntAct/BioGRID) [PMID 26186194, 28514442, 33961781]; HIF1A (BioGRID) [PMID 17412998]; HNRNPH1 (BioGRID) [PMID 26760575]; HS1BP3 (BioGRID) [PMID 34079125]; HSPA1A (BioGRID) [PMID 32687490]; HSPA1B (BioGRID) [PMID 32687490]; HSPA7 (BioGRID) [PMID 32687490]; HSPA8 (IntAct/BioGRID) [PMID 30021884, 33961781]; HYOU1 (HPRD) [PMID 14592989]; IFT74 (BioGRID) [PMID 34079125]; INF2 (BioGRID) [PMID 34079125]; INPPL1 (BioGRID) [PMID 34079125]; IQGAP1 (BioGRID) [PMID 21451103]; IRAK1 (BioGRID) [PMID 20044140]; IRF2BP2 (BioGRID) [PMID 35831314]; IRS2 (BioGRID) [PMID 34079125]; ITGA4 (BioGRID) [PMID 22623428].
VASP interacts with JMY (BioGRID) [PMID 34079125]; JUN (IntAct) [PMID 25609649]; KANK2 (BioGRID) [PMID 34079125]; KIAA1671 (BioGRID) [PMID 34079125]; LASP1 (BioGRID) [PMID 34079125]; LIMCH1 (BioGRID) [PMID 34079125]; LIMD1 (BioGRID) [PMID 34079125]; LMO7 (BioGRID) [PMID 34079125]; LPIN3 (BioGRID) [PMID 33961781]; LPP (BioGRID/HPRD) [PMID 10637295, 34079125]; LRP4 (BioGRID) [PMID 26186194, 33961781]; LZTS2 (BioGRID) [PMID 34079125]; MAGED1 (IntAct/BioGRID) [PMID 35044719]; MAGI1 (BioGRID) [PMID 34079125]; MAML2 (BioGRID) [PMID 34079125]; MAP1A (BioGRID) [PMID 34079125]; MAP2K4 (BioGRID) [PMID 26344197]; MAPRE1 (BioGRID) [PMID 34079125]; MAX (BIND) [PMID 12808131]; MICALL2 (BioGRID) [PMID 36307841]; MKRN2 (BioGRID) [PMID 32460013]; MOV10 (BioGRID) [PMID 22658674]; MPDZ (BioGRID) [PMID 34079125]; MPHOSPH9 (BioGRID) [PMID 34079125]; MRPL43 (IntAct/BioGRID) [PMID 35044719].
VASP interacts with MRTFA (BioGRID) [PMID 34079125]; MYC (BIND) [PMID 12808131]; MYO10 (IntAct) [PMID 15158464]; NBR1 (BioGRID) [PMID 34079125]; NCK2 (BioGRID) [PMID 34079125]; NCKAP1 (HPRD) [PMID 16055720]; NEBL (BioGRID) [PMID 34079125]; NHLRC2 (BioGRID) [PMID 30397336]; NHS (BioGRID) [PMID 34079125]; NHSL1 (BioGRID) [PMID 34079125]; NHSL3 (BioGRID) [PMID 33961781, 34079125]; NOL3 (IntAct/BioGRID/HPRD) [PMID 16189514]; NPM1 (BioGRID) [PMID 23402259]; NR4A1 (IntAct/BioGRID) [PMID 20195357]; NRBF2 (BioGRID) [PMID 34079125]; NSMAF (IntAct/BioGRID) [PMID 17599063]; NUMB (BioGRID) [PMID 34079125]; NUMBL (BioGRID) [PMID 34079125]; NUP160 (BioGRID) [PMID 24927568]; NUPR1 (BioGRID) [PMID 32780723]; NXF1 (BioGRID) [PMID 22658674]; OCRL (BioGRID) [PMID 34079125]; OFD1 (BioGRID) [PMID 34079125]; PAAF1 (BioGRID) [PMID 22863883]; PALLD (BioGRID) [PMID 34079125].
VASP interacts with PALM2AKAP2 (BioGRID) [PMID 34079125]; PARD3 (BioGRID) [PMID 34079125]; PASK (BioGRID) [PMID 34079125]; PATJ (BioGRID) [PMID 34079125]; PCARE (IntAct/BioGRID) [PMID 27173435]; PEAK1 (BioGRID) [PMID 34079125]; PEX19 (BioGRID) [PMID 34079125]; PEX5 (BioGRID) [PMID 34079125]; PFN1 (IntAct/DIP/BioGRID/HPRD) [PMID 10882740, 18689676, 32814053, 34079125, 35271311]; PFN2 (IntAct/BioGRID/HPRD) [PMID 7737110, 10882740, 28514442, 33961781]; PGAM2 (BioGRID) [PMID 33961781]; PHACTR4 (BioGRID) [PMID 34079125]; PITRM1 (IntAct/BioGRID) [PMID 27173435]; PKHD1 (BioGRID) [PMID 34079125]; PKIA (IntAct) [PMID 8836115]; PLSCR1 (IntAct/BioGRID/HPRD) [PMID 16189514]; POP7 (BioGRID) [PMID 22863883]; PPP1R13B (BioGRID) [PMID 34079125]; PPP1R9B (BioGRID) [PMID 34079125]; PPP2CA (IntAct) [PMID 8836115]; PPP4R2 (BioGRID) [PMID 22863883]; PPP6R1 (BioGRID) [PMID 34079125]; PRKACA (HPRD) [PMID 8182057]; PRKG1 (HPRD) [PMID 8182057]; PRKN (BioGRID) [PMID 35256949].
VASP interacts with PRMT5 (BioGRID) [PMID 22863883]; PRNP (BioGRID) [PMID 36543142]; PRPF40A (BioGRID) [PMID 16055720]; PRSS21 (HPRD) [PMID 16055720]; PSMA5 (BioGRID) [PMID 22863883]; PSORS1C2 (IntAct/BioGRID) [PMID 32296183]; PTPN14 (BioGRID) [PMID 34079125]; PTPN23 (BioGRID) [PMID 34079125]; PXN (BioGRID) [PMID 34079125, 35831314]; R3HCC1L (BioGRID) [PMID 34079125]; RAB11FIP5 (BioGRID) [PMID 34079125]; RAB30 (IntAct/BioGRID) [PMID 28514442, 33961781]; RAB35 (BioGRID) [PMID 35831314]; RABEP1 (BioGRID) [PMID 34079125]; RAD51 (BioGRID) [PMID 21398369]; RAPH1 (BioGRID) [PMID 15469845, 34079125]; RARA (BioGRID) [PMID 23402259]; RBM15 (BioGRID) [PMID 34079125]; REPS1 (BioGRID) [PMID 34079125]; RGCC (BioGRID) [PMID 33961781]; RGPD5 (BioGRID) [PMID 34079125]; RGPD6 (BioGRID) [PMID 34079125]; RHEB (BioGRID) [PMID 35831314]; RPP38 (BioGRID) [PMID 22863883]; RPS6KA1 (IntAct) [PMID 21423205].
VASP interacts with RTN1 (BioGRID) [PMID 34079125]; RYBP (IntAct) [PMID 34316702]; SAT1 (IntAct/BioGRID) [PMID 19060904]; SCGB2A2 (IntAct/BioGRID) [PMID 25416956]; SCYL2 (BioGRID) [PMID 34079125]; SCYL3 (BioGRID) [PMID 34079125]; SEC16A (BioGRID) [PMID 34079125]; SEC24A (BioGRID) [PMID 34079125]; SF3A3 (BioGRID) [PMID 22939629]; SF3B2 (BioGRID) [PMID 22939629]; SGF29 (BioGRID) [PMID 33961781]; SH3GL1 (BioGRID) [PMID 34079125]; SHROOM3 (IntAct/BioGRID) [PMID 34079125, 35044719]; SIPA1L1 (BioGRID) [PMID 34079125]; SIPA1L2 (BioGRID) [PMID 34079125]; SIPA1L3 (BioGRID) [PMID 34079125]; SLAIN2 (BioGRID) [PMID 34079125]; SMG7 (BioGRID) [PMID 34079125]; SNW1 (IntAct/BioGRID) [PMID 20467437]; SORBS1 (BioGRID) [PMID 34079125]; SPAG5 (BioGRID) [PMID 34079125]; SPTA1 (IntAct/HPRD) [PMID 16336193]; SQSTM1 (BioGRID) [PMID 34079125]; SRSF9 (BioGRID) [PMID 22939629]; STAT2 (BioGRID) [PMID 34079125].
VASP interacts with STIP1 (BioGRID) [PMID 35831314]; SVIL (BioGRID) [PMID 34079125]; SWAP70 (BioGRID) [PMID 34079125]; SYNJ1 (BioGRID) [PMID 34079125]; SYNJ2 (BioGRID) [PMID 34079125]; SYNRG (BioGRID) [PMID 34079125]; TACC3 (IntAct/BioGRID) [PMID 26496610, 33961781, 34079125]; TAF1 (BIND) [PMID 12808131]; TBC1D10B (BioGRID) [PMID 34079125]; TBC1D2B (BioGRID) [PMID 34079125]; TBP (BioGRID) [PMID 33961781]; TEAD4 (IntAct/BioGRID) [PMID 26186194, 28514442, 33961781]; TES (BIND/BioGRID/HPRD) [PMID 12571287, 12695497, 28378594]; TEX9 (BioGRID) [PMID 34079125]; TFCP2 (BioGRID) [PMID 34079125]; TJP1 (BioGRID) [PMID 34079125]; TJP2 (BioGRID) [PMID 34079125]; TNKS1BP1 (BioGRID) [PMID 34079125]; TNRC6A (BioGRID) [PMID 34079125]; TNRC6B (BioGRID) [PMID 34079125]; TP53 (BioGRID) [PMID 23443559]; TP53BP2 (BioGRID) [PMID 34079125]; TRIM15 (BioGRID) [PMID 25450970]; TRIM25 (BioGRID) [PMID 29117863]; TRIM67 (BioGRID) [PMID 36215168].
VASP interacts with TRIM9 (IntAct/BioGRID/HPRD) [PMID 16189514, 32296183, 34079125]; TRMT2A (BioGRID) [PMID 33961781]; TSG101 (BioGRID) [PMID 19542561]; TTC23L (IntAct/BioGRID) [PMID 26186194, 28514442, 33961781]; TTK (BioGRID) [PMID 34079125]; TUBGCP3 (BioGRID) [PMID 34079125]; UAP1 (BioGRID) [PMID 22939629]; UBE2N (BioGRID) [PMID 22939629]; UBE3A (IntAct/BioGRID) [PMID 29426014]; UBL3 (BioGRID) [PMID 35411049]; UBP1 (BioGRID) [PMID 34079125]; UBR4 (BioGRID) [PMID 34079125]; UFM1 (IntAct/BioGRID) [PMID 27173435]; UTP4 (IntAct/BioGRID) [PMID 26186194, 28514442, 33961781]; VCAM1 (IntAct/BioGRID) [PMID 19738201, 22623428]; VCL (BioGRID/HPRD) [PMID 10882740, 21451103, 34079125]; VCP (BioGRID) [PMID 29540532, 35562734]; VIRMA (BioGRID) [PMID 29507755]; WAS (BioGRID/HPRD) [PMID 11598004, 16055720]; WASF2 (BioGRID/HPRD) [PMID 16055720, 34079125]; WASHC2C (BioGRID) [PMID 34079125]; WASL (HPRD) [PMID 16055720]; WBP2 (BioGRID) [PMID 29497031]; WDR62 (BioGRID) [PMID 34079125]; WIPF1 (HPRD) [PMID 16055720].
VASP interacts with WIPF2 (HPRD) [PMID 16055720]; WWP2 (IntAct/BioGRID/HPRD) [PMID 16189514]; XIRP1 (IntAct/BioGRID) [PMID 16631741]; XIRP2 (IntAct/BioGRID) [PMID 35044719]; XPO1 (BioGRID) [PMID 26673895]; XPO6 (BioGRID) [PMID 14592989]; YAP1 (BioGRID) [PMID 34079125]; YWHAE (BioGRID) [PMID 19608861]; YWHAQ (BioGRID) [PMID 20618440]; YWHAZ (IntAct) [PMID 20618440]; ZFYVE9 (BioGRID) [PMID 34079125]; ZRANB1 (BioGRID) [PMID 35944360]; ZYX (IntAct/BioGRID/HPRD) [PMID 7644520, 10801818, 10882740, 28514442, 32296183, 33961781 and 1 more].
VASP is in a complex with APBB1IP (CORUM) [PMID 15469846]; CXCR2 (CORUM) [PMID 21876773].